Compound: ESTRADIOL ACETATE
Species: Homo sapiens
Database: Probes & Drugs

Targets (8):
- KMT2A (lysine methyltransferase 2A): biochemical pActivity 5.0
- ALOX15 (arachidonate 15-lipoxygenase): biochemical pActivity 5.0
- RECQL (RecQ like helicase): biochemical pActivity 4.8
- LMNA (lamin A/C): biochemical pActivity 5.2
- RORC (RAR related orphan receptor C): biochemical pActivity 4.95
- MAPK1 (mitogen-activated protein kinase 1): biochemical pActivity 5.1
- CYP3A4 (cytochrome P450 family 3 subfamily A member 4): biochemical pActivity 4.4
- MEN1 (menin 1): biochemical pActivity 5.0
